# ureter cancer

Organism: Homo sapiens
Source: Harmonizome dataset DISEASES Text-mining Gene-Disease Association Evidence Scores
Set type: disease
Association: gene-disease associations from automated text-mining of biomedical literature
Measurement: association by text-mining

A urinary system cancer that is located_in the ureter. (Human Disease Ontology, DOID_11819)

Genes (24):
- ZNF135 (zinc finger protein 135)
- HBP1 (HMG-box transcription factor 1)
- ADRA1B (adrenoceptor alpha 1B)
- ADRA1A (adrenoceptor alpha 1A)
- DCC (DCC netrin 1 receptor)
- PLAU (plasminogen activator, urokinase)
- IARS1 (isoleucyl-tRNA synthetase 1)
- NR3C1 (nuclear receptor subfamily 3 group C member 1)
- SPINK1 (serine peptidase inhibitor Kazal type 1)
- TPH1 (tryptophan hydroxylase 1)
- MSH2 (mutS homolog 2)
- MLH1 (mutL homolog 1)
- PIDD1 (p53-induced death domain protein 1)
- MGP (matrix Gla protein)
- MKI67 (marker of proliferation Ki-67)
- C3 (complement C3)
- MSH6 (mutS homolog 6)
- CTSB (cathepsin B)
- TERT (telomerase reverse transcriptase)
- PTHLH (parathyroid hormone like hormone)
- TP53 (tumor protein p53)
- CHGA (chromogranin A)
- SYP (synaptophysin)
- SRC (SRC proto-oncogene, non-receptor tyrosine kinase)
